# regulation of cargo loading into COPII-coated vesicle

Organism: Homo sapiens
Source: miEAA, miRPathDB GO Biological process mature

microRNAs (1):
hsa-miR-324-3p
